GO term: DNA polymerase binding
Species: Gallus gallus
Database: Gene Ontology annotations
Description: Binding to a DNA polymerase.
Identifier: GO:0070182
Parent terms: is a enzyme binding
Aspect: molecular function
Evidence codes: IBA biological aspect of ancestor; IEA electronic annotation

Genes annotated directly (3):
- RTEL1 (regulator of telomere elongation helicase 1): enables, IBA; IEA
- FANCD2 (Fanconi anemia complementation group D2): enables, IBA; IEA
- CDT1 (chromatin licensing and DNA replication factor 1): enables, IBA

Genes annotated directly: enables, IEA (12):
- FANCI (Fanconi anemia complementation group I)
- HSP90AB1 (heat shock protein 90 alpha family class B member 1)
- LONP1 (lon peptidase 1, mitochondrial)
- NABP2 (nucleic acid binding protein 2)
- NAT10 (N-acetyltransferase 10)
- NHEJ1 (non-homologous end joining factor 1)
- PCNA (proliferating cell nuclear antigen)
- POLG2 (DNA polymerase gamma 2, accessory subunit)
- PTGES3 (prostaglandin E synthase 3)
- RAD51 (RAD51 recombinase)
- SMARCA4 (SWI/SNF related, matrix associated, actin dependent regulator of chromatin, subfamily a, member 4)
- SMG6 (SMG6 nonsense mediated mRNA decay factor)
